Organism: Gallus gallus
Source: miRDB v6.0
Method: targets predicted by MirTarget, scored from 50 to 100; a score above 80 is most likely real

Predicted targets, score 80 to 90 (66):
- MAPRE2 (microtubule associated protein RP/EB family member 2)
- RABGAP1L (RAB GTPase activating protein 1 like)
- ZNF516 (zinc finger protein 516)
- PRKG1 (protein kinase, cGMP-dependent, type I)
- RC3H2 (ring finger and CCCH-type domains 2)
- GOSR1 (golgi SNAP receptor complex member 1)
- PPP2R5E (protein phosphatase 2 regulatory subunit B'epsilon)
- PAX5 (paired box 5)
- CD47 (CD47 molecule)
- ALCAM (activated leukocyte cell adhesion molecule)
- LIMS2 (LIM zinc finger domain containing 2)
- ARID4A (AT-rich interaction domain 4A)
- EPG5 (ectopic P-granules autophagy protein 5 homolog)
- HDHD5 (haloacid dehalogenase like hydrolase domain containing 5)
- XKR6 (XK related 6)
- KCNS2 (potassium voltage-gated channel modifier subfamily S member 2)
- CCDC173L (coiled-coil domain containing 173-like)
- TATDN3 (TatD DNase domain containing 3)
- POSTN (periostin)
- DOCK5 (dedicator of cytokinesis 5)
- VAT1L (vesicle amine transport 1 like)
- GCNT7 (glucosaminyl (N-acetyl) transferase family member 7)
- PLEKHG7 (pleckstrin homology and RhoGEF domain containing G7)
- TCEB1 (transcription elongation factor B subunit 1)
- SPPL3 (signal peptide peptidase like 3)
- HPS3 (HPS3, biogenesis of lysosomal organelles complex 2 subunit 1)
- ARF1 (ADP ribosylation factor 1)
- DENND2A (DENN domain containing 2A)
- UBE2R2L (ubiquitin conjugating enzyme E2 R2)
- KCNG3 (potassium voltage-gated channel modifier subfamily G member 3)
- OLFML1 (olfactomedin like 1)
- ACKR3 (atypical chemokine receptor 3)
- RIMS2 (regulating synaptic membrane exocytosis 2)
- MAP9 (microtubule associated protein 9)
- FAT2 (FAT atypical cadherin 2)
- PGBD5 (piggyBac transposable element derived 5)
- ZNF131 (zinc finger protein 131)
- SKIDA1 (SKI/DACH domain containing 1)
- CATSPER4 (cation channel sperm associated 4)
- CNTNAP4 (contactin associated protein 4)
- MCHR1 (melanin-concentrating hormone receptor 1)
- MYO16 (myosin XVI)
- COLQ (collagen like tail subunit of asymmetric acetylcholinesterase)
- ASB8 (ankyrin repeat and SOCS box containing 8)
- PLAGL2 (PLAG1 like zinc finger 2)
- HS3ST1 (heparan sulfate-glucosamine 3-sulfotransferase 1)
- DAB1 (DAB1, reelin adaptor protein)
- PROS1 (protein S (alpha))
- GIGYF2 (GRB10 interacting GYF protein 2)
- SSBP2 (single stranded DNA binding protein 2)
- SULT (sulfotransferase)
- SGCD (sarcoglycan delta)
- KLHL22 (kelch like family member 22)
- ADAMTS9 (ADAM metallopeptidase with thrombospondin type 1 motif 9)
- SPAM1 (sperm adhesion molecule 1)
- MCEE (methylmalonyl-CoA epimerase)
- ZFYVE16 (zinc finger FYVE-type containing 16)
- SMARCAL1 (SWI/SNF related, matrix associated, actin dependent regulator of chromatin, subfamily a like 1)
- CIB3 (calcium and integrin binding family member 3)
- PDZD8 (PDZ domain containing 8)
- SWSAP1 (SWIM-type zinc finger 7 associated protein 1)
- OSBPL8 (oxysterol binding protein like 8)
- FNDC3A (fibronectin type III domain containing 3A)
- ZNF518A (zinc finger protein 518A)
- TMEM129 (transmembrane protein 129)
- ABCC6 (ATP binding cassette subfamily C member 6)

Predicted targets, score 90 to 100 (26):
ANKS1B ARHGAP22 BEND4 C5orf22 CACNA1D CBX7 CORO2A DACT1 EIF2AK1 EIF2AK4 FAM26E INTS7 KLF7 LOC769329 LRFN2 LYRM7 LYSMD3 MATK MHCY2B1 NAA60 PCDH10 SLC1A7 SLC35D3 SLMAP SPOPL
SS18

Transcript models since retired from RefSeq, score 80 or more (97):
- NM_204907
- XM_001232094
- XM_004935375
- XM_004937583
- XM_004942131
- XM_004948677
- XM_015275605
- XM_015275608
- XM_015275611
- XM_015275703
- XM_015278293
- XM_015278708
- XM_015280395
- XM_015281819
- XM_015282445
- XM_015283165
- XM_015284534
- XM_015284550
- XM_015284551
- XM_015284697
- XM_015284704
- XM_015284705
- XM_015284710
- XM_015284714
- XM_015284716
- XM_015284723
- XM_015285443
- XM_015286421
- XM_015287892
- XM_015288435
- XM_015288436
- XM_015288438
- XM_015288813
- XM_015289689
- XM_015290050
- XM_015290912
- XM_015290913
- XM_015290914
- XM_015290919
- XM_015290922
- XM_015290924
- XM_015290931
- XM_015290932
- XM_015290933
- XM_015290934
- XM_015290935
- XM_015290936
- XM_015292975
- XM_015292976
- XM_015292977
- XM_015292978
- XM_015292979
- XM_015292980
- XM_015292981
- XM_015292982
- XM_015292983
- XM_015292984
- XM_015292985
- XM_015292986
- XM_015292988
- XM_015292989
- XM_015292990
- XM_015292991
- XM_015292992
- XM_015292993
- XM_015292994
- XM_015292997
- XM_015292999
- XM_015293000
- XM_015293002
- XM_015293005
- XM_015293018
- XM_015293019
- XM_015293020
- XM_015293022
- XM_015293023
- XM_015293025
- XM_015293026
- XM_015293027
- XM_015293028
- XM_015293030
- XM_015293032
- XM_015293033
- XM_015293034
- XM_015293035
- XM_015293036
- XM_015293037
- XM_015293038
- XM_015293039
- XM_015294643
- XM_015296458
- XM_015297322
- XM_015300196
- XM_015300197
- XM_418301
- XM_418494
- XM_420577

microRNA: gga-miR-1813
